Polycythemia Vera
Homo sapiens, Enrichr library DisGeNET

Set type: genes associated with a disease
Resource: https://www.disgenet.org

Genes (206):
PRKG1, MIR16-2, AMBP, PLAAT4, HGF, PPIP5K1, IFI27, IL3, DST, MUC2, RN7SL263P, IFIH1, IGF2, CD47, DSG3, SLC25A3, REN, MECOM, EBI3, INTU, CD63, TSC1, F5, RUNX1T1, SOAT1,
LINC01152, IL6, BCL2L2, MTHFR, HRC, TAC1, BCL2, CBL, SOCS2, NFKB1, CALR, MPL, KRT20, GYPA, RAB4A, IGF1R, TNFSF10, SRSF2, MIR143, JAK1, IDH1, MET, TNFRSF14, CDKN2A, CENPU,
GDE1, AKR1C4, FAS-AS1, ITGA2B, MIR26B, FLT1, NR3C1, TACR1, TP53, MCL1, HLA-G, SH2B3, CYP2B6, GATA1, FAS, TICAM2, CD36, HBB, HAMP, KITLG, NFIB, CXCL8, KLF4, PDGFRB, CCR7,
ISYNA1, TNFRSF11B, ACKR1, CHI3L1, LAMA5, KIT, SLC22A17, CPOX, PTPN6, SGSM3, GDF15, TAL1, IGFBP1, HBS1L, IL18R1, STAT5B, L3MBTL1, EIF4EBP1, ASCC1, PRSS27, KANK1, SPRY4, MS4A1, ETV6, CYP1A1,
ROBO3, F2, ASXL1, VEGFA, PRM2, BCAM, SLC14A1, BCL2L2-PABPN1, ACSL6, PVR, ZNF577, RIGI, STAT1, TICAM1, IL11, IFNG, GSTT1, ELANE, STAT5A, GSTK1, TYK2, CTNNB1, TERT, THPO, MVD,
TET2, GSTM1, XRCC5, MIR182, TMED7, JUNB, CSF3, HMGA2, REG1A, RUNX1, TMED7-TICAM2, CD177, PSMD9, TLR3, SOCS3, LUZP6, PAEP, CSF2, TGFBR2, CRP, MARCKSL1, PTX3, HPGDS, BCL2L1, PRB1,
AR, PTPN9, NECTIN1, MAVS, JAK3, ZNRD2, EPO, ABL1, IFNA1, ARG2, CEL, MIR16-1, MIR150, ARHGEF7, IRAK2, NFE2, ERCC2, SELENOP, ATN1, MIR451A, EIF2S1, CD34, NRAS, PTPRU, H2AX,
CDR1, SP1, CFLAR, PTPA, LILRB1, FLT3, IFNA13, CSRP3, DCTN6, HBA1, EPOR, BCL10, MYC, IDH2, SETD2, PLAUR, SOCS1, L3MBTL2, IGF1, LCN2, CD33, G6PD, IFNA2, MDM2, MIR223,
SLCO6A1, MYB, SLC14A2, JAK2, BCR, CD40
